Disease: rhinoscleroma
Species: Rattus norvegicus
Database: Rat Genome Database disease ontology annotations
Description: A primary bacterial infectious disease that involves the inflammation of mucosa lining the nasal cavity, pharynx, larynx, trachea and bronchi that is characterized by the formation of granulomas, dense induration of the tissues and nodular deformity caused by Klebsiella rhinoscleromatis.
Identifier: DOID:11336
Synonyms: nasal scleroma; nasal scleromas; rhinoscleromas
Parent terms: is a primary bacterial infectious disease; is a nose disease; is a Bacterial Skin Diseases; is a Klebsiella Infections; is a Respiratory Tract Infections
Evidence codes: ISO sequence orthology

Genes annotated directly (2):
- RT1-Ba (RT1 class II, locus Ba): susceptibility, ISO PMID:17321882
- RT1-Bb (RT1 class II, locus Bb): susceptibility, ISO PMID:17321882
